Organism: Caenorhabditis elegans
Source: WormEnrichr library RNAi Phenotypes WormBase 2018
Set type: genes associated with a phenotype

Genes (23):
- ani-2 (Anillin-like protein 2)
- arf-1 (ADP-ribosylation factor 1-like 2)
- arf-5 (ADP-ribosylation factor)
- ccf-1 (CCR4-NOT transcription complex subunit 7)
- ccm-3 (Programmed cell death protein 10 homolog)
- cyk-7 (Cytokinesis defective protein 7)
- egrh-1 (Early growth response factor homolog 1)
- gck-1 (Germinal center kinase 1;non-specific serine/threonine protein kinase)
- gld-2 (Poly(A) RNA polymerase gld-2;polynucleotide adenylyltransferase)
- hst-1 (Heparan sulfate N-sulfotransferase 1)
- ifet-1 (Translational repressor ifet-1)
- larp-1 (La-related protein 1)
- let-502 (Rho-associated protein kinase let-502)
- lin-41 (Protein lin-41)
- nstp-4 (UDP-N-acetylglucosamine/UDP-N-acetylgalactosaminetransporter nstp-4)
- nud-1 (Nuclear migration protein nudC)
- oops-1 (OOcyte Partner of Spe-11 (oops-1))
- pab-1 (Polyadenylate-binding protein)
- pod-1 (Coronin-7)
- snr-1 (Small nuclear ribonucleoprotein Sm D3)
- snr-6 (putative small nuclear ribonucleoprotein E)
- tln-1 (FERM domain-containing protein;I/LWEQ domain-containing protein;Talin central domain-containing protein)
- wee-1.3 (Membrane-associated tyrosine- and threonine-specific cdc2-inhibitory kinase wee-1.3)

Gene list: oocyte accumulation WBPhenotype:0001668
